GO term: positive regulation of DNA-templated transcription
Species: Candida dubliniensis CD36
Database: Gene Ontology annotations
Description: Any process that activates or increases the frequency, rate or extent of cellular DNA-templated transcription.
Identifier: GO:0045893
Synonyms: positive regulation of cellular transcription, DNA-dependent; positive regulation of transcription, DNA-dependent; positive regulation of transcription, DNA-templated; up regulation of transcription, DNA-dependent; up-regulation of transcription, DNA-dependent; upregulation of transcription, DNA-dependent
Parent terms: is a regulation of DNA-templated transcription; is a positive regulation of RNA biosynthetic process
Regulates: positively regulates DNA-templated transcription
Child terms with annotated genes: positive regulation of DNA-templated transcription, elongation (2); positive regulation of mating-type specific transcription, DNA-templated (1); positive regulation of transcription by RNA polymerase II (23); positive regulation of termination of DNA-templated transcription (1); positive regulation of DNA-templated transcription initiation (3)
Aspect: biological process
Evidence codes: IEA electronic annotation

Genes annotated directly (1):
- CD36_86980 (uncharacterized protein): acts upstream of or within, IEA

Further genes annotated to more specific terms (25):
- CD36_06280 (TFIIH complex serine/threonine-protein kinase subunit)
- TLO1
- TLO2
- TFG1 (transcription factor IIF subunit)
- MRR1 (Mrr1p)
- CD36_03850 (uncharacterized protein)
- CD36_25570 (uncharacterized protein)
- CD36_86310 (peroxiredoxin)
- SKN7 (kinase-regulated stress-responsive transcription factor)
- CD36_12360 (uncharacterized protein)
- CD36_86140 (peroxiredoxin)
- CD36_40450 (chromatin-binding transcription coactivator)
- CDC5 (polo kinase)
- HAP31 (Hap31p)
- GLC7 (type 1 serine/threonine-protein phosphatase catalytic subunit)
- CD36_08050 (serine/threonine protein kinase)
- CD36_86080 (uncharacterized protein)
- SNF1 (AMP-activated serine/threonine-protein kinase catalytic subunit)
- CD36_16910 (RNA polymerase specificity factor)
- ESS1 (peptidylprolyl isomerase)
- CAP1 (DNA-binding transcription factor)
- CTF1 (Ctf1p)
- CD36_82230 (cyclin-dependent serine/threonine protein kinase)
- SSN3 (cyclin-dependent serine/threonine protein kinase)
- MTLALPHA1 (putative MTL alpha 1)
